Organism: Homo sapiens
Source: GenCC gene-disease validity submissions

Genes (1):
- MET (MET proto-oncogene, receptor tyrosine kinase): definitive (autosomal dominant, ClinGen) PMID:1917129 PMID:9140397; strong (autosomal dominant, Genomics England PanelApp); supportive (autosomal dominant, Orphanet); strong (autosomal dominant, PanelApp Australia) PMID:30777867

Disease: papillary renal cell carcinoma
Identifier: MONDO:0017884
